Gene set: hsa-miR-3691-5p
Species: Homo sapiens
Database: Harmonizome dataset TargetScan Predicted Nonconserved microRNA Targets
Link: http://www.targetscan.org/cgi-bin/targetscan/vert_70/targetscan.cgi?mirg=hsa-miR-3691-5p
Set type: microRNA
Association: target gene-microRNA associations predicted using nonconserved miRNA seed sequences
Measurement: association by computational motif search

Genes (309):
CNPY2, ZNF274, UPP2, H2AJ, CCL8, FLJ44635, SLC6A3, TFDP3, C2orf69, TPRG1, TPM1, KDELR3, RGPD2, E2F7, MTRF1L, CCDC179, CPNE8, GBP4, NKPD1, CRHBP, PROCR, MMADHC, IL12A, KRTAP26-1, MS4A15,
ZNF596, SPHKAP, THAP9, TTC19, SLC4A5, SIRT3, RGPD1, SYT17, DNMBP, PSAT1, SLC71A1, JMJD8, SPG11, OR10J1, JMY, KLF15, BID, RFC3, C2CD4B, PCP4, FFAR4, CACNA1B, GK, VAMP1, ZNF559,
ERLIN2, ABI3BP, PDCD2, DDX3Y, P2RY1, DERA, SPOCK2, USP6NL, PLG, BMPR1B, POMK, CD207, TIPE3, HDGF, DHX32, PTPRH, PLGLB2, KCNG4, ACLY, PLGLB1, M1AP, FRG2C, ACSM2A, TMEM233, BNIP5,
SLC39A14, TMEM125, SV2B, RAB6D, GALNT16, SPPL3, GIMAP4, SCG3, RBCK1, ADAMTS3, ZSCAN23, SEPTIN2, NUDT13, COQ9, SEMA6A, PIP5K1B, MEGF8, SLC7A11, PCMTD2, FNDC7, TEKT4P2, CDH5, SEC24C, FCGR2B, PLCXD3,
FIBCD1, TET1, TCF3, FLYWCH1, MBOAT7, ZNF417, ECH1, TMEM62, PDCD1, CLK2, RGS4, CPA4, NCAPH2, FOXN1, TECPR2, LRP10, DIPK2B, CHL1, KLHL20, LRCH1, ADCYAP1R1, ZNF93, RAD50, MID1, TMUB2,
ICOSLG, CYLC2, RPRD1A, RAB37, GATB, VPS28, AOC3, KRTAP11-1, MIR1915HG, PNPLA2, DDI1, F5, POT1, NSUN5, FTH1, GTPBP6, ATF7, ATP8B2, COX11, PDE7B, DSG4, COMMD8, KRT32, MC1R, PRKCI,
WSCD2, WSCD1, OAS2, PILRB, SOX2, FRYL, ITGB3, CELF3, LRRC37A3, BEND3, PEX26, CHST1, ZNF268, HOXB9, NAALAD2, ORC4, RIN2, NPRL3, PRKN, PBLD, SPEF2, SHISA4, CMPK2, MRAP2, MAN2B2,
VGLL1, TMEM196, TPP2, RASGRP4, UTP14C, ADGRV1, SNX24, TSPAN14, MICU1, PLXND1, UNC13C, ZWINT, NCS1, TSN, NR5A2, LAD1, ITIH5, PLEKHG7, CDS2, RS1, SLC26A11, ADCY9, GPD1L, NUTM2D, PMP2,
TBC1D25, FES, SCAMP1, PPP3CB, LHFPL6, PI3, CNOT7, GNAL, MAGI3, UBR1, TMIE, RAB11A, RPP14, BCL6, TMCO4, CDHR1, CHRNB2, KCNIP3, PARD3, RAB3A, ZNF805, ZNF627, THSD4, PADI3, STX12,
ZHX3, PDE5A, CREB1, ZFP82, MYOZ3, POMC, RAP1B, TRIP6, ZNF146, COPA, ALDH1A2, SH3TC2, CORO2B, RNF128, CMKLR1, DMTF1, MTCP1, RAB11FIP4, CCDC122, ANKRD17, MRAS, PINK1, SEMA3D, ZNF572, PLA2G4F,
CPPED1, DIP2A, RABGEF1, EPS8L2, RAB5C, ABCB5, CNGB1, HDX, LANCL2, STMN3, TRPM2, IL1R1, ARX, SCN3B, CFD, TTC3, QTMAN, DPY19L1, DNAJC18, UBE3A, SLC2A4, TAB3, PPM1L, C5orf24, PTPRB,
DDX46, MBD2, OCA2, SPRR4, USH2A, SLC6A5, IFT38, TUBB1, EXOG, TNFSF10, ETHE1, MARVELD1, DPH5, CEP44, AHNAK2, LY75, SUGP1, RNASEH2C, CTSE, DCUN1D4, POLR3F, MED13, GABBR1, GABRG2, GNL3L,
SHOX, PARP11, PRM1, SLC25A32, RUFY2, TOP2A, RNF43, MASP1, KIF5B
